growth rate variant WBPhenotype:0000676
Caenorhabditis elegans, WormEnrichr library Phenotypes WormBase 2018

Set type: genes associated with a phenotype

Genes (96):
- gpb-2 (Guanine nucleotide-binding protein subunit beta-2)
- par-6 (Partitioning defective protein 6)
- nono-1 (NOPS domain-containing protein;RRM domain-containing protein)
- tir-1 (ADP-ribosyl cyclase/cyclic ADP-ribose hydrolase;NAD(+) hydrolase tir-1;Sterile alpha and TIR motif-containing protein 1)
- clec-1 (C-type lectin domain-containing protein)
- hmgs-1 (Hydroxymethylglutaryl-CoA synthase)
- T28D6.5 (CUB domain-containing protein)
- itr-1 (Inositol 1,4,5-trisphosphate receptor itr-1)
- T28D6.6 (Developmentally-regulated GTP-binding protein 1;OBG-type G domain-containing protein)
- wrn-1 (ATP-dependent helicase wrn-1)
- dre-1 (F-box domain-containing protein;F-box protein dre-1)
- ntl-2.1 (NOT2/NOT3/NOT5 C-terminal domain-containing protein)
- vab-10 (Calponin-homology (CH) domain-containing protein;GAR domain-containing protein;Microtubule-actin cross-linking factor 1;Nesprin-1;Spectrin beta chain)
- sorf-2 (Suppressor of organelle fusion 2)
- F29B9.11 (Cytochrome c oxidase polypeptide VIIc)
- sorf-1 (Suppressor of organelle fusion 1)
- aex-3 (MAP kinase-activating death domain protein)
- adt-2 (A disintegrin and metalloproteinase with thrombospondin motifs adt-2;Peptidase M12B domain-containing protein)
- K12H4.5 (uncharacterized protein)
- arf-5 (ADP-ribosylation factor)
- F37A4.6 (uncharacterized protein)
- eat-5 (Innexin eat-5)
- dhs-16 (3beta-hydroxysteroid dehydrogenase dhs-16)
- oig-3 (Ig-like domain-containing protein)
- adsl-1 (Adenylosuccinate lyase)
- isp-1 (Cytochrome b-c1 complex subunit Rieske, mitochondrial)
- ulp-2 (Ubiquitin-like protease 2;Ubiquitin-like protease family profile domain-containing protein)
- vab-8 (Kinesin-like protein vab-8)
- eif-2Bgamma (Translation initiation factor eIF2B subunit gamma)
- gro-1 (C2H2-type domain-containing protein)
- sams-3 (putative S-adenosylmethionine synthase 3)
- kat-1 (Acetyl-CoA acetyltransferase homolog, mitochondrial)
- clk-1 (NADPH-dependent 3-demethoxyubiquinone 3-hydroxylase, mitochondrial)
- eat-3 (Dynamin-like GTPase OPA1, mitochondrial)
- smk-1 (Serine/threonine-protein phosphatase 4 regulatory subunit 3-like central domain-containing protein)
- B0513.7 (pseudo)
- clk-2 (Telomere length regulation protein clk-2)
- hpo-18 (ATP synthase subunit epsilon, mitochondrial)
- osm-11 (Notch ligand osm-11)
- snrp-200 (U5 small nuclear ribonucleoprotein 200 kDa helicase)
- unc-64 (Syntaxin-1A homolog)
- gtnt-39 (Glycosyltransferase family 92 protein)
- gdh-1 (Glutamate dehydrogenase)
- W05F2.4 (E3 ubiquitin-protein ligase TRIP12;SH2 domain-containing protein;uncharacterized protein)
- Y95D11A.1 (Large ribosomal subunit protein mL52)
- eat-6 (Sodium/potassium-transporting ATPase subunit alpha)
- arx-3 (Actin-related protein 2/3 complex subunit)
- lpin-1 (LNS2/PITP domain-containing protein)
- lin-40 (DIOX_N domain-containing protein;ELM2 domain-containing protein)
- isw-1 (Chromatin-remodeling complex ATPase chain isw-1)
- dyf-13 (Intraflagellar transport protein 56 homolog)
- exoc-8 (Exocyst component Exo84 C-terminal domain-containing protein;PH domain-containing protein)
- cdt-1 (CDT1 Geminin-binding domain-containing protein)
- H03E18.2 (MARVEL domain-containing protein)
- tiar-1 (Cytotoxic granule-associated RNA binding protein tiar-1;RRM domain-containing protein)
- sig-7 (Peptidyl-prolyl cis-trans isomerase sig-7)
- duo-1 (ubiquitinyl hydrolase 1)
- Y38E10A.24 (Complex I-B12)
- pbo-4 (Na(+)/H(+) exchanger protein 7)
- eat-16 (RGS domain-containing protein;Regulator of G-protein signaling 7)
- col-35 (Nematode cuticle collagen N-terminal domain-containing protein)
- skr-17 (Skp1-related protein)
- rbm-22 (Pre-mRNA-splicing factor RBM22)
- mrps-9 (Small ribosomal subunit protein uS9m)
- C15A11.2 (Protein PXR1-like)
- sams-1 (putative S-adenosylmethionine synthase 1)
- rpb-8 (putative DNA-directed RNA polymerases I, II, and III subunit RPABC3)
- zfp-2 (Zinc finger protein zfp-2)
- unc-15 (Paramyosin)
- T23D8.3 (Protein LTV1 homolog)
- unc-108 (Ras-related protein Rab-2)
- mec-7 (Tubulin beta-1 chain)
- unc-105 (Degenerin-like protein unc-105)
- metr-1 (putative methionine synthase)
- mrpl-40 (Large ribosomal subunit protein mL40)
- F44E5.1 (ATP synthase subunit e, mitochondrial)
- sna-2 (Small Nuclear RNA (snRNA) Associated protein)
- gmpr-1 (GMP reductase)
- stl-1 (Stomatin-like protein stl-1)
- acs-1 (Medium-chain acyl-CoA ligase ACSF2, mitochondrial)
- tag-267 (Major sperm protein)
- mdt-10 (Mediator of RNA polymerase II transcription subunit 10)
- fat-6 (Delta(9)-fatty-acid desaturase fat-6)
- tct-1 (Translationally-controlled tumor protein homolog)
- lron-2 (Leucine-rich repeat-containing protein 15-like)
- mrpl-23 (Large ribosomal subunit protein uL23m)
- ntl-3 (NOT2/NOT3/NOT5 C-terminal domain-containing protein;Not3 domain-containing protein)
- emb-8 (NADPH--cytochrome P450 reductase)
- let-522 (uncharacterized protein)
- let-767 (Very-long-chain 3-oxooacyl-coA reductase let-767)
- rib-2 (Exostosin-like-3 homolog)
- C48B6.2 (U3 small nucleolar ribonucleoprotein imp3)
- ifbp-1 (Interferon regulatory factor 2-binding protein 1 & 2 zinc finger domain-containing protein;Interferon regulatory factor 2-binding protein 1/2-like C3HC4 zinc finger domain-containing protein)
- cul-6 (Cullin-6)
- K03B4.1 (Seryl-tRNA synthetase)
- cap-2 (F-actin-capping protein subunit beta)
